Disease: neonatal diabetes mellitus
Species: Rattus norvegicus
Database: Alliance of Genome Resources disease annotations
Description: A diabetes mellitus that is characterized by hyperglycemia occurring within the first 6 months of life.
Identifier: DOID:11717
Synonyms: diabetes mellitus syndrome in newborn infant; neonatal diabetes
Parent terms: is a Infant, Newborn, Diseases; is a diabetes mellitus
Child terms with annotated genes: transient neonatal diabetes mellitus (5); neonatal diabetes mellitus with congenital hypothyroidism (1); permanent neonatal diabetes mellitus (6)
Evidence codes: IEA electronic annotation

Associated genes (3):
- Gck (glucokinase): implicated via orthology, IEA based on GLK1 (Sce)
- Ins1 (insulin 1): implicated via orthology, IEA based on INS (Hsa)
- Ins2 (insulin 2): implicated via orthology, IEA based on INS (Hsa), Ins2 (Mmu)

Further genes annotated to more specific terms (5):
Glis3, Zfp57, Abcc8, Kcnj11, Ptf1a
